Organism: Homo sapiens
Source: Enrichr library Orphanet Augmented 2021
Set type: genes associated with a disease
Resource: http://www.orphadata.org/

Genes (101):
- ALMS1 (ALMS1 centrosome and basal body associated protein)
- ANKHD1 (ankyrin repeat and KH domain containing 1)
- ANKRD17 (ankyrin repeat domain 17)
- ARFGEF1 (ARF guanine nucleotide exchange factor 1)
- ASH1L (ASH1 like histone lysine methyltransferase)
- ASXL2 (ASXL transcriptional regulator 2)
- ATAD2B (ATPase family AAA domain containing 2B)
- ATG2B (autophagy related 2B)
- BDP1 (BDP1 general transcription factor IIIB subunit)
- BIRC6 (baculoviral IAP repeat containing 6)
- BLTP1 (bridge-like lipid transfer protein family member 1)
- BOD1L1 (biorientation of chromosomes in cell division 1 like 1)
- BPTF (bromodomain PHD finger transcription factor)
- BRAF (B-Raf proto-oncogene, serine/threonine kinase)
- BRWD3 (bromodomain and WD repeat domain containing 3)
- BTAF1 (B-TFIID TATA-box binding protein associated factor 1)
- CDK12 (cyclin dependent kinase 12)
- CDK13 (cyclin dependent kinase 13)
- CEP192 (centrosomal protein 192)
- CEP350 (centrosomal protein 350)
- CHD2 (chromodomain helicase DNA binding protein 2)
- CHD6 (chromodomain helicase DNA binding protein 6)
- CHD8 (chromodomain helicase DNA binding protein 8)
- DDX6 (DEAD-box helicase 6)
- DYRK1A (dual specificity tyrosine phosphorylation regulated kinase 1A)
- FRYL (FRY like transcription coactivator)
- GIGYF2 (GRB10 interacting GYF protein 2)
- GON4L (gon-4 like)
- GPATCH2L (G-patch domain containing 2 like)
- HEATR5B (HEAT repeat containing 5B)
- HELZ (helicase with zinc finger)
- HERC1 (HECT and RLD domain containing E3 ubiquitin protein ligase family member 1)
- HUWE1 (HECT, UBA and WWE domain containing E3 ubiquitin protein ligase 1)
- ICE1 (interactor of little elongation complex ELL subunit 1)
- KANSL1 (KAT8 regulatory NSL complex subunit 1)
- KAT6A (lysine acetyltransferase 6A)
- KDM5A (lysine demethylase 5A)
- KMT2A (lysine methyltransferase 2A)
- KMT2C (lysine methyltransferase 2C)
- MACF1 (microtubule actin crosslinking factor 1)
- MDN1 (midasin AAA ATPase 1)
- MED13 (mediator complex subunit 13)
- MED13L (mediator complex subunit 13L)
- MGA (MAX dimerization protein MGA)
- MLLT10 (MLLT10 histone lysine methyltransferase DOT1L cofactor)
- MON2 (MON2 regulator of endosome-to-Golgi trafficking)
- MTR (5-methyltetrahydrofolate-homocysteine methyltransferase)
- MYCBP2 (MYC binding protein 2)
- MYSM1 (Myb like, SWIRM and MPN domains 1)
- NIPBL (NIPBL cohesin loading factor)
- NKTR (natural killer cell triggering receptor)
- NR2C2 (nuclear receptor subfamily 2 group C member 2)
- NUFIP2 (nuclear FMR1 interacting protein 2)
- OGT (O-linked N-acetylglucosamine (GlcNAc) transferase)
- PARGP1 (PARG pseudogene 1)
- PCF11 (PCF11 cleavage and polyadenylation factor subunit)
- PHC3 (polyhomeotic homolog 3)
- PHF3 (PHD finger protein 3)
- PHIP (PHIP subunit of CUL4-Ring ligase complex)
- PIKFYVE (phosphoinositide kinase, FYVE-type zinc finger containing)
- PRR14L (proline rich 14 like)
- PRRC2C (proline rich coiled-coil 2C)
- RANBP2 (RAN binding protein 2)
- RBM12B (RNA binding motif protein 12B)
- RBM26 (RNA binding motif protein 26)
- RBM33 (RNA binding motif protein 33)
- RNF169 (ring finger protein 169)
- SCAF11 (SR-related CTD associated factor 11)
- SCAF8 (SR-related CTD associated factor 8)
- SETD2 (SET domain containing 2, histone lysine methyltransferase)
- SETX (senataxin)
- SHPRH (SNF2 histone linker PHD RING helicase)
- SMG1 (SMG1 nonsense mediated mRNA decay associated PI3K related kinase)
- SMG1P1 (SMG1 pseudogene 1)
- SON (SON DNA and RNA binding protein)
- SPEN (spen family transcriptional repressor)
- SPG11 (SPG11 vesicle trafficking associated, spatacsin)
- TAF1 (TATA-box binding protein associated factor 1)
- TAOK1 (TAO kinase 1)
- TASOR (transcription activation suppressor)
- TNRC6A (trinucleotide repeat containing adaptor 6A)
- TPR (translocated promoter region, nuclear basket protein)
- TRIP12 (thyroid hormone receptor interactor 12)
- TRPM7 (transient receptor potential cation channel subfamily M member 7)
- UBN2 (ubinuclein 2)
- UBR4 (ubiquitin protein ligase E3 component n-recognin 4)
- UBR5 (ubiquitin protein ligase E3 component n-recognin 5)
- USP24 (ubiquitin specific peptidase 24)
- USP34 (ubiquitin specific peptidase 34)
- VPS13B (vacuolar protein sorting 13 homolog B)
- VPS13C (vacuolar protein sorting 13 homolog C)
- VPS13D (vacuolar protein sorting 13 homolog D)
- WNK1 (WNK lysine deficient protein kinase 1)
- YLPM1 (YLP motif containing 1)
- ZBTB37 (zinc finger and BTB domain containing 37)
- ZC3H11A (zinc finger CCCH-type containing 11A)
- ZFC3H1 (zinc finger C3H1-type containing)
- ZNF236 (zinc finger protein 236)
- ZNF417 (zinc finger protein 417)
- ZNF587 (zinc finger protein 587)
- ZNF638 (zinc finger protein 638)

Gene list: X-linked dystonia-parkinsonism ORPHA:53351
